Relations of Homo sapiens NRDC in curated interaction databases, through Pathway Commons

NRDC interacts with AAR2 (BioGRID) [PMID 28515276]; ACP6 (BioGRID) [PMID 27499296]; ADCK2 (BioGRID) [PMID 27499296]; ANKEF1 (BioGRID) [PMID 33961781]; APOOL (BioGRID) [PMID 27499296]; ATM (IntAct/BioGRID) [PMID 26496610]; ATP5F1A (BioGRID) [PMID 27499296]; AURKAIP1 (IntAct/BioGRID) [PMID 28514442, 29568061, 33961781]; BAIAP2 (IntAct/BioGRID) [PMID 30021884]; BATF3 (IntAct/BioGRID) [PMID 28514442, 33961781]; BOLA3 (BioGRID) [PMID 27499296]; BTRC (IntAct/BioGRID) [PMID 19615732, 25900982]; C9orf78 (BioGRID) [PMID 35241646]; CALCA (HPRD) [PMID 12590613]; CALCOCO2 (BioGRID) [PMID 33545068]; CCDC140 (BioGRID) [PMID 33961781]; CCNF (BioGRID) [PMID 36114006]; CDRT15 (IntAct/BioGRID) [PMID 28514442, 33961781]; CHCHD1 (BioGRID) [PMID 27499296]; CHCHD2 (BioGRID) [PMID 27499296]; CISD3 (BioGRID) [PMID 27499296]; CLK3 (IntAct/BioGRID) [PMID 28514442]; COBLL1 (BioGRID) [PMID 22294699]; COPS5 (BioGRID) [PMID 31950832]; COQ6 (BioGRID) [PMID 27499296].
NRDC interacts with COQ7 (BioGRID) [PMID 27499296]; CT45A5 (BioGRID) [PMID 33961781]; DEF8 (IntAct/BioGRID) [PMID 28514442, 33961781]; DHRS4 (BioGRID) [PMID 27499296]; DNAJC7 (BioGRID) [PMID 22863883]; DUSP5 (BioGRID) [PMID 28675297]; E2F1 (BIND) [PMID 12808131]; EGLN3 (BioGRID) [PMID 26972000]; ELAC2 (BioGRID) [PMID 22863883]; EP300 (BioGRID) [PMID 33742100]; ERMAP (BioGRID) [PMID 33961781]; ERP44 (IntAct/BioGRID) [PMID 26496610]; FBXW11 (IntAct/BioGRID) [PMID 19615732, 25332235]; FMR1NB (IntAct/BioGRID) [PMID 26186194, 28514442, 33961781]; GNL1 (BioGRID) [PMID 35831314]; GTF3C1 (BioGRID) [PMID 35831314]; H2AB1 (BioGRID) [PMID 33961781]; H3C13 (BioGRID) [PMID 22294699]; H3C14 (BioGRID) [PMID 22294699]; H3C15 (BioGRID) [PMID 22294699]; HBEGF (BioGRID/HPRD) [PMID 11432822]; HDAC3 (BioGRID) [PMID 22294699]; HNF1A (BIND) [PMID 14988562]; HNF4A (BIND) [PMID 14988562]; HP1BP3 (BioGRID) [PMID 35831314].
NRDC interacts with HSPB1 (BioGRID) [PMID 22939629]; HSPD1 (IntAct/BioGRID) [PMID 29568061]; IMMP2L (IntAct/BioGRID) [PMID 31617661]; IQGAP1 (BioGRID) [PMID 22294699]; JUN (IntAct) [PMID 25609649]; KIF7 (IntAct/BioGRID) [PMID 26496610]; KLRK1 (BioGRID) [PMID 33961781]; KPNA3 (BioGRID) [PMID 26344197]; LGALS3BP (IntAct/BioGRID) [PMID 26496610]; LMO1 (BioGRID) [PMID 33961781]; LPIN2 (BioGRID) [PMID 33961781]; LRRK2 (IntAct) [PMID 31046837]; LUC7L (IntAct/BioGRID) [PMID 26186194, 28514442, 33961781]; LYRM4 (BioGRID) [PMID 27499296]; MAD1L1 (BioGRID) [PMID 22294699]; METTL25 (IntAct/BioGRID) [PMID 28514442, 33961781]; MOB1A (BioGRID) [PMID 16061636, 18362890]; MOB2 (BioGRID) [PMID 16061636]; MOV10 (BioGRID) [PMID 22658674]; MSH2 (BioGRID) [PMID 22863883]; MTRES1 (BioGRID) [PMID 27499296]; MYC (IntAct) [PMID 21150319]; NCOR1 (BioGRID) [PMID 22294699]; NCOR2 (BioGRID) [PMID 22294699]; NFE2L2 (IntAct) [PMID 34591642].
NRDC interacts with NLGN3 (IntAct/BioGRID) [PMID 25464930]; NME4 (BioGRID) [PMID 27499296]; NSUN2 (BioGRID) [PMID 22863883]; NTRK1 (BioGRID) [PMID 25921289]; NXF1 (BioGRID) [PMID 22658674]; OCIAD1 (BioGRID) [PMID 27499296]; OPA3 (BioGRID) [PMID 27499296]; P3H1 (BioGRID) [PMID 22863883]; PCDHB15 (IntAct/BioGRID) [PMID 26496610]; PDGFRA (IntAct/BioGRID) [PMID 26496610]; PDIA6 (BioGRID) [PMID 22863883]; PDK1 (IntAct/BioGRID) [PMID 29568061]; PDYN (HPRD) [PMID 12590613]; PFDN1 (BioGRID) [PMID 22863883]; PFDN5 (BioGRID) [PMID 22863883]; PIH1D1 (BioGRID) [PMID 28515276]; PNKP (BioGRID) [PMID 15385968]; POMC (HPRD) [PMID 12590613]; PPP1R12A (BioGRID) [PMID 22863883]; PPP2CA (BioGRID) [PMID 22863883]; PPP2R2A (BioGRID) [PMID 22863883]; PPP3CA (BioGRID) [PMID 22863883]; PRM2 (BioGRID) [PMID 33961781]; PUS1 (BioGRID) [PMID 22863883]; RCC1L (BioGRID) [PMID 27499296].
NRDC interacts with RECQL4 (BioGRID) [PMID 29229926]; RPL10 (BioGRID) [PMID 33961781]; RPL36AL (BioGRID) [PMID 33961781]; RUFY1 (BioGRID) [PMID 36282215]; SEPTIN1 (IntAct/BioGRID) [PMID 26186194, 28514442, 33961781]; SETSIP (BioGRID) [PMID 22863883]; SLX4 (IntAct) [PMID 19596235]; SOX2 (BioGRID) [PMID 34732716]; STAU1 (BioGRID) [PMID 30948266]; STK3 (BioGRID) [PMID 18362890]; TAF1 (BIND) [PMID 12808131]; TBL1X (BioGRID) [PMID 22294699]; TMEM184A (IntAct/BioGRID) [PMID 28514442, 33961781]; TNFSF12 (BioGRID) [PMID 33961781]; TP53 (IntAct/BioGRID) [PMID 22653443, 32807901]; TRIM67 (BioGRID) [PMID 36215168]; TRMT61B (IntAct/BioGRID) [PMID 29568061]; TRUB2 (BioGRID) [PMID 27499296]; TSN (BioGRID) [PMID 22863883]; UACA (BioGRID) [PMID 22294699]; UIMC1 (IntAct/BioGRID) [PMID 19615732]; XPO5 (BioGRID) [PMID 22863883]; XRCC4 (BioGRID) [PMID 35831314]; YARS1 (BioGRID) [PMID 22863883]; ZNF707 (IntAct/BioGRID) [PMID 26186194, 28514442, 33961781].
NRDC interacts with ZRANB1 (BioGRID) [PMID 33853758, 35944360].